Severe global developmental delay
Homo sapiens, DisGeNET, all sources

UMLS: C1837397
Class: Finding

Score 0.1 to 0.3 (130):
- ABAT (4-aminobutyrate aminotransferase)
- ACO2 (aconitase 2)
- ACOX1 (acyl-CoA oxidase 1)
- ADK (adenosine kinase)
- ADSL (adenylosuccinate lyase)
- ATRX (ATRX chromatin remodeler)
- BUB1B (BUB1 mitotic checkpoint serine/threonine kinase B)
- CSTB (cystatin B)
- CTNNA2 (catenin alpha 2)
- CTNND2 (catenin delta 2)
- CYB5A (cytochrome b5 type A)
- CYB5R3 (cytochrome b5 reductase 3)
- DYNC1I2 (dynein cytoplasmic 1 intermediate chain 2)
- DYRK1A (dual specificity tyrosine phosphorylation regulated kinase 1A)
- EIF2S3 (eukaryotic translation initiation factor 2 subunit gamma)
- ERCC1 (ERCC excision repair 1, endonuclease non-catalytic subunit)
- ERCC2 (ERCC excision repair 2, TFIIH core complex helicase subunit)
- ERCC5 (ERCC excision repair 5, endonuclease)
- ERCC6 (ERCC excision repair 6, chromatin remodeling factor)
- BPTF (bromodomain PHD finger transcription factor)
- FGFR3 (fibroblast growth factor receptor 3)
- MTOR (mechanistic target of rapamycin kinase)
- GABRG2 (gamma-aminobutyric acid type A receptor subunit gamma2)
- GAMT (guanidinoacetate N-methyltransferase)
- GJB2 (gap junction protein beta 2)
- GLI2 (GLI family zinc finger 2)
- GLUL (glutamate-ammonia ligase)
- GRIN2B (glutamate ionotropic receptor NMDA type subunit 2B)
- H3-3A (H3.3 histone A)
- KCNJ6 (potassium inwardly rectifying channel subfamily J member 6)
- LAMB1 (laminin subunit beta 1)
- MECP2 (methyl-CpG binding protein 2)
- MT-ATP6 (mitochondrially encoded ATP synthase 6)
- MT-ND1 (mitochondrially encoded NADH dehydrogenase 1)
- MT-ND2 (mitochondrially encoded NADH dehydrogenase 2)
- MT-ND3 (mitochondrially encoded NADH dehydrogenase 3)
- MT-ND4 (mitochondrially encoded NADH dehydrogenase 4)
- MT-ND5 (mitochondrially encoded NADH dehydrogenase 5)
- MT-ND6 (mitochondrially encoded NADH dehydrogenase 6)
- MT-TK (mitochondrially encoded tRNA lysine)
- MT-TL1 (mitochondrially encoded tRNA leucine 1 (UUA/G))
- MT-TT (mitochondrially encoded tRNA threonine)
- MT-TV (mitochondrially encoded tRNA valine)
- MT-TW (mitochondrially encoded tRNA tryptophan)
- MYBPC1 (myosin binding protein C1)
- NTRK2 (neurotrophic receptor tyrosine kinase 2)
- OTX2 (orthodenticle homeobox 2)
- PEX1 (peroxisomal biogenesis factor 1)
- PEX6 (peroxisomal biogenesis factor 6)
- PEX10 (peroxisomal biogenesis factor 10)
- PEX12 (peroxisomal biogenesis factor 12)
- PEX13 (peroxisomal biogenesis factor 13)
- PEX14 (peroxisomal biogenesis factor 14)
- PLOD1 (procollagen-lysine,2-oxoglutarate 5-dioxygenase 1)
- POU1F1 (POU class 1 homeobox 1)
- PROP1 (PROP paired-like homeobox 1)
- PEX19 (peroxisomal biogenesis factor 19)
- PEX2 (peroxisomal biogenesis factor 2)
- PEX5 (peroxisomal biogenesis factor 5)
- RARB (retinoic acid receptor beta)
- RPS6KA3 (ribosomal protein S6 kinase A3)
- SLC16A2 (solute carrier family 16 member 2)
- SMARCB1 (SWI/SNF related BAF chromatin remodeling complex subunit B1)
- SOX5 (SRY-box transcription factor 5)
- STXBP1 (syntaxin binding protein 1)
- TUBB2A (tubulin beta 2A class IIa)
- ARID1A (AT-rich interaction domain 1A)
- PEX3 (peroxisomal biogenesis factor 3)
- DEGS1 (delta 4-desaturase, sphingolipid 1)
- CASK (calcium/calmodulin dependent serine protein kinase)
- PEX11B (peroxisomal biogenesis factor 11 beta)
- DPM1 (dolichyl-phosphate mannosyltransferase subunit 1, catalytic)
- HESX1 (HESX homeobox 1)
- SEMA5A (semaphorin 5A)
- AIMP1 (aminoacyl tRNA synthetase complex interacting multifunctional protein 1)
- NRXN1 (neurexin 1)
- PEX16 (peroxisomal biogenesis factor 16)
- FIG4 (FIG4 phosphoinositide 5-phosphatase)
- ARNT2 (aryl hydrocarbon receptor nuclear translocator 2)
- SCO2 (synthesis of cytochrome C oxidase 2)
- TUBB3 (tubulin beta 3 class III)
- EMG1 (EMG1 N1-specific pseudouridine methyltransferase)
- SLC9A6 (solute carrier family 9 member A6)
- RNASEH2A (ribonuclease H2 subunit A)
- STAMBP (STAM binding protein)
- TBR1 (T-box brain transcription factor 1)
- GJB6 (gap junction protein beta 6)
- LIAS (lipoic acid synthetase)
- POGZ (pogo transposable element derived with ZNF domain)
- PMPCA (peptidase, mitochondrial processing subunit alpha)
- ADNP (activity dependent neuroprotector homeobox)
- PIGN (phosphatidylinositol glycan anchor biosynthesis class N)
- RAB3GAP2 (RAB3 GTPase activating non-catalytic protein subunit 2)
- TXN2 (thioredoxin 2)
- TMEM186 (transmembrane protein 186)
- RTTN (rotatin)
- CNTNAP2 (contactin associated protein 2)
- PHGDH (phosphoglycerate dehydrogenase)
- FBXL4 (F-box and leucine rich repeat protein 4)
- NCAPH2 (non-SMC condensin II complex subunit H2)
- GEMIN4 (gem nuclear organelle associated protein 4)
- SEPSECS (Sep (O-phosphoserine) tRNA:Sec (selenocysteine) tRNA synthase)
- TRAPPC12 (trafficking protein particle complex subunit 12)
- KCTD3 (potassium channel tetramerization domain containing 3)
- NIN (ninein)
- OTUD6B (OTU deubiquitinase 6B)
- TUBA8 (tubulin alpha 8)
- MAGEL2 (MAGE family member L2)
- DYM (dymeclin)
- PIGG (phosphatidylinositol glycan anchor biosynthesis class G (EMM blood group))
- POMGNT1 (protein O-linked mannose N-acetylglucosaminyltransferase 1 (beta 1,2-))
- PEX26 (peroxisomal biogenesis factor 26)
- VPS11 (VPS11 core subunit of CORVET and HOPS complexes)
- ALG1 (ALG1 chitobiosyldiphosphodolichol beta-mannosyltransferase)
- KIF15 (kinesin family member 15)
- CCDC47 (coiled-coil domain containing 47)
- RALGAPB (Ral GTPase activating protein non-catalytic subunit beta)
- ARID1B (AT-rich interaction domain 1B)
- SLC25A19 (solute carrier family 25 member 19)
- ZNF335 (zinc finger protein 335)
- GNPTAB (N-acetylglucosamine-1-phosphate transferase subunits alpha and beta)
- ASXL3 (ASXL transcriptional regulator 3)
- RNASEH2C (ribonuclease H2 subunit C)
- COG8 (component of oligomeric golgi complex 8)
- LHX4 (LIM homeobox 4)
- PGAP3 (post-GPI attachment to proteins phospholipase 3)
- ARX (aristaless related homeobox)
- TSEN54 (tRNA splicing endonuclease subunit 54)
- UNC80 (unc-80 subunit of NALCN channel complex)
- NEXMIF (neurite extension and migration factor)
